# K' cell

Organism: Caenorhabditis elegans
Source: WormBase anatomy annotations

Rectal cell

Genes expressed here (11):
- pal-1 (Homeobox protein pal-1): WBPaper00004499 | enriched, WBPaper00061340
- peb-1 (FLYWCH-type zinc finger-containing protein peb-1): WBPaper00024643 | enriched, WBPaper00061340
- pha-4 (Defective pharyngeal development protein 4): WBPaper00003134; WBPaper00031983
- daf-6 (SSD domain-containing protein): WBPaper00025237 | enriched, WBPaper00061340; WBPaper00065841
- sem-4 (Spalt-like protein sem-4): WBPaper00031556
- inx-19 (Innexin-19): WBPaper00034741
- cdh-3 (Cadherin-3): WBPaper00003719 | enriched, WBPaper00061340; WBPaper00065841
- lin-48 (Transcription factor ovo-like homolog lin-48): WBPaper00004826 | enriched, WBPaper00061340
- eat-5 (Innexin eat-5): WBPaper00034741
- cdh-10 (Cadherin domain-containing protein): WBPaper00006117
- inx-11 (Innexin;Innexin-11): WBPaper00034741

Genes expressed here: enriched, WBPaper00061340 (749):
F44E5.5, M176.5, hlh-13, tpra-1, F26A3.1, caap-1, D1014.4, vps-36, sid-1, fbxa-43, rpc-25, pals-32, col-99, srb-15, frm-5.1, unc-6, cutl-18, sax-1, gly-20, shw-1, cyp-42A1, T19A6.1, mig-2, Y57G11A.4, enu-3.3,
crp-1, F47E1.4, F44B9.8, ceh-99, vab-23, ama-1, F22F4.4, hlh-16, F53B3.6, C31H5.5, hhat-2, ldp-1, nhr-131, pmpl-1, T19D12.6, T02B11.6, T26E4.9, T20G5.8, C54E4.12, K10C8.4, Y32B12B.4, sipa-1, fkh-6, Y48G1C.8, aph-1,
C01F6.14, R05D3.9, flp-11, grl-14, F14F9.8, egl-5, K09H11.4, F17H10.2, Y41D4A.6, etfr-1, ptr-11, nhr-246, T03F6.4, cdh-5, W08A12.3, F20G2.3, mig-14, cutl-3, ptr-6, hum-5, F13B9.2, F49H12.3, Y43F8B.2, ugt-25, F28F9.2,
C02F12.8, C30F8.3, F02C12.3, grl-7, grl-1, nhr-35, snrp-27, mcm-4, mlt-11, B0454.6, vha-19, F28B4.4, H41C03.1, ttr-20, mfsd-11, F46E10.2, ceeh-2, mtp-18, nas-30, Y47D3B.3, igcm-3, hrpu-1, H01M10.1, T28D9.1, sym-2,
pbs-7, C02F5.14, F58E6.11, cogc-2, F07C6.4, cth-2, T10B5.10, F28F5.6, fbn-1, B0310.6, egl-38, skpo-3, F53F4.4, nep-16, uaf-1, mct-5, acs-20, srh-127, F32A7.8, Y39E4B.5, Y57G11C.31, F19C7.3, T08B2.4, T24A6.1, C01H6.4,
cogc-5, mdl-1, D2023.4, H01M10.2, cgef-1, lbp-9, sqv-5, pes-10, Y97E10AR.6, pas-4, R107.5, trap-4, T28C6.3, T23E1.1, ads-1, gpa-9, aip-1, vps-50, C05B5.4, fkb-7, C50F2.2, ceh-76, ZK154.5, eppl-1, K03B4.1,
col-118, col-125, dmd-7, Y54E2A.4, F53F1.2, atg-5, rsf-1, C34B2.11, tag-322, F46C3.6, C13B4.1, F37B12.1, Y62E10A.19, F41D9.2, gmap-3, lipl-7, wshc-2, F41C3.8, Y57A10A.8, F56C9.8, gck-1, cul-3, M110.8, grl-20, ZK180.5,
acl-9, col-143, lsm-1, ula-1, C51E3.10, nhr-206, grl-16, F43D2.6, Y41E3.7, serr-1, frm-4, clec-65, sec-61.A, nrfl-1, cmtr-2, hsp-16.41, agl-1, pqn-83, mam-1, bus-5, T12G3.4, W09G3.1, idh-1, hrg-4, gly-3,
F33G12.3, R09D1.12, grl-10, cog-1, C04E7.3, acdh-6, M106.3, dus-2, Y34B4A.2, xpf-1, end-3, F07G6.8, ptps-1, aqp-2, pssy-1, C09F5.1, C01C10.2, C34C6.9, E01G4.6, mam-2, ZC513.2, K08E4.3, T19C3.2, T01G1.4, acbp-3,
srh-25, cut-4, H13N06.2, lec-2, F21A9.1, polh-1, rabr-1, fcmt-1, sru-45, gon-2, brp-1, clec-74, mtm-6, sec-23, C13F10.6, wrm-1, gst-16, pqn-89, T06A4.3, F41E6.12, exc-1, C17G1.5, F36A2.9, C01G6.2, herc-1,
cye-1, T05A7.1, osm-7, sng-1, fbxb-115, eakr-1, F54D12.9, epic-1, F36H5.13, F44D12.6, T01D1.4, F29D10.1, nprl-3, F27D4.7, fkb-3, F38B6.6, lact-7, F08D12.2, F10G8.8, saps-1, F38A1.8, max-1, ell-1, zipt-1, nlp-12,
ZK930.6, spr-1, madd-3, ins-30, F41C3.7, F54F2.9, cup-5, tsp-9, F28E10.5, afmd-2, par-3, mnr-1, gpa-15, R13H4.2, K11C4.2, fnip-2, M88.4, elo-9, Y17D7C.6, cah-1, Y53C12A.3, F16F9.4, sds-22, aldo-1, col-168,
ptc-3, plx-2, D2092.8, C10A4.4, fbxa-51, meic-1, cec-7, dnj-27, aprt-1, C26C6.4, tag-275, dut-1, prmt-7, let-413, F37F2.2, sir-2.4, Y50E8A.5, C25H3.17, soc-1, F35E2.8, nspb-11, upp-1, gos-28, klp-12, W03C9.6,
emb-27, cdc-25.3, F35H10.10, algn-2, nhr-44, R12E2.14, gmap-2, Y57A10C.9, prdx-2, Y75B12B.3, col-155, egl-20, D2030.12, Y111B2A.21, unc-47, vtip-1, Y113G7B.11, wrt-10, cdc-25.1, eif-3.D, W03G11.4, cyd-1, F54F12.2, F56A8.9, Y37A1B.7,
fmo-4, far-5, F36H5.8, pqn-51, timm-23, slc-17.1, reps-1, F38A6.4, F36H9.7, glit-1, Y38F1A.8, C30H6.5, cpn-1, clec-197, F47E1.2, srd-32, R11E3.1, C01G10.9, F39C12.1, Y46H3C.7, trap-2, Y37A1A.4, Y116A8B.1, W09G3.8, acl-11,
exc-12, R09H10.6, eva-1, klf-3, pgal-1, hog-1, vab-10, T04C12.11, F15D3.9, F25B3.4, T08B1.4, wip-1, col-172, cutl-10, K02F3.2, C39F7.5, ZC250.2, gop-1, dhs-27, irld-13, smg-9, zfh-2, kin-2, zipt-2.2, F53B3.5,
T10E9.8, Y71G12B.13, Y40B10A.9, ZK909.3, C24F3.2, sulp-2, C45G9.6, cdh-9, F11D5.1, F52D10.2, perm-5, cysl-1, sir-2.2, F28H7.8, hpo-9, C18C4.7, cyp-35A2, C34F6.10, smcr-8, F46C5.6, dlg-1, nssp-51, hsp-16.48, lab-2, nte-1,
ifa-4, ptr-20, C10B5.3, nfya-2, C16C4.17, nssp-89, F11C7.7, tfbm-1, pqn-67, mom-2, B0034.1, paqr-2, F22H10.3, F13D11.4, B0034.4, fbxc-33, metl-9, moe-3, Y51A2D.21, F10E9.11, cyy-1, wts-1, ZK899.2, col-145, taf-7.1,
unc-79, kin-32, mfsd-13.1, ttr-3, ace-2, akir-1, F49E2.2, mogs-1, coq-4, enpp-1, C44C10.9, K02B7.3, age-1, ergi-3, gipc-2, ZK632.2, F10B5.2, B0222.15, ZK899.3, C50D2.2, vab-1, T05A12.3, clc-7, W02H3.3, ZC412.10,
ZK154.6, F32A11.1, col-12, mip-1, sec-61.B, F30F8.9, F19C7.4, Y55F3AM.13, tsp-10, egl-6, F22F4.9, F19B6.1, unc-10, B0511.11, B0001.4, Y18H1A.2, H12D21.10, rnf-121, scav-2, ethe-1, ZK180.8, fasn-1, mlt-7, F43G6.4, cfim-1,
T04C12.8, Y65A5A.1, fbxo-11.2, Y14H12B.1, cutl-16, F29G6.1, T16G1.9, Y64G10A.7, magu-2, oma-2, T28D9.4, F46G11.6, F19C7.2, nhr-91, dbd-6, F26A1.4, C54C6.7, npp-23, egrh-1, B0244.16, tsp-14, lon-1, C33D9.13, F59E11.7, ttr-34,
fbxb-101, xtr-1, nhr-23, inx-12, ZK546.5, gpa-8, M7.12, F49C5.10, mua-6, Y48E1C.2, Y65B4BL.6, mam-4, T19B10.5, lin-44, col-10, abhd-3.1, T10F2.2, acs-12, nepr-1, F53F1.4, K02E10.6, dbd-13, lit-1, spia-1, F26E4.7,
C18B2.5, gpx-6, ndx-3, enu-3.2, marc-4, ZK816.1, C09G1.4, dap-1, mup-4, sdz-24, let-522, ZK180.6, cnt-1, R05G6.1, Y38H6C.16, rfs-1, amdh-1, Y79H2A.2, lsd-1, nlp-70, clc-5, pycr-4, ZK675.4, tsp-13, K05B2.4,
C29F9.12, T03F1.11, kcc-2, R12E2.7, str-138, scrm-1, aptf-1, fis-2, C56C10.9, Y49A3A.3, bar-1, F21D9.11, C43H6.4, idpp-12, fbxb-77, R03G5.6, ZK402.3, ZK380.5, cal-4, C17E4.10, mlh-1, C33H5.13, W09D6.5, pas-3, vha-5,
K02G10.5, col-166, lin-3, F43D2.3, W03F9.11, Y46G5A.34, nhr-71, gtnt-49, K04G2.9, ipla-3, F41C3.11, F22E5.2, nssp-57, pik-1, T01C8.2, C54D10.10, atn-1, Y46H3A.4, F32A5.8, cfim-2, cut-2, nex-2, bath-9, T04F8.9, slrp-1,
F47H4.2, acs-11, ida-1, ncr-1, F32B5.1, W04B5.3, rga-2, skpo-2, aars-2, nlp-3, F54D1.6, C44B7.11, K06A1.2, K09H9.8, C24H11.5, cbs-2, col-130, Y22D7AL.6, F56C11.5, tat-2, nlp-67, srdf-2.2, lev-10, fbxb-6, ZK899.1,
cnnm-3, osm-8, spig-16, T28C6.11, C36E8.4, grl-17, grl-21, W04B5.5, T16A9.3, nlp-48, ufm-1, his-58, F25H9.2, nmgp-1, ZK512.4, sup-1, C43G2.3, nhr-173, C15C8.4, pll-1, ntl-2.2, cpt-6, F35G2.1, col-146, ceh-6,
ptl-1, irx-1, cmtr-1, ciao-1, T09B9.1, T12C9.7, uroc-1, T25B9.3, K01A2.5, piki-1, R186.8, let-805, gtl-2, Y53H1B.2, grsp-2, mans-2, cyk-3, mab-9, mec-8, K07C5.2, C36E6.8, sym-1, dis-3, inx-13, grl-5,
set-15, dpy-11, svop-1, cpd-1, sqr-1, C56G2.4, sox-2, ttc-36, ins-31, cest-17, C23F12.3, F55D12.2, grl-11, col-131, T05H10.4, F47G9.6, inx-5, ctdh-1, F01F1.15, F48C1.6, pdi-2, nlp-24, F21A3.3, aakg-4, cyp-23A1,
C27D6.1, znf-474, C09E9.1, col-19, K09F6.13, best-7, famp-1, hst-3.1, T09B9.5, smp-1, F43C11.11, ceh-89, cpn-4, T04G9.4, jtr-1, ptc-2, herd-1, nurf-1, ZK1067.3, casy-1, H10D18.1, F18E9.1, psa-3, unc-23

Genes expressed here: enriched, WBPaper00061340; WBPaper00065841 (78):
C49H3.16, lpr-4, dbd-8, cutl-28, K03H9.3, C06E7.4, F18E9.4, lin-26, hhat-1, che-14, abcx-1, C34C12.6, col-177, elf-1, mboa-1, F56D3.1, paqr-3, Y71G12B.25, col-34, nsy-4, nas-13, mlt-9, spi-1, Y53F4B.27, abu-13,
H10E21.4, txdc-12.1, dbd-7, ptr-10, lpr-1, lips-7, spp-13, F44E2.4, let-4, hpo-36, oac-46, acs-3, R07E5.4, col-89, T16G1.2, nhr-25, F32D8.7, agmo-1, cutl-9, C07E3.10, R02E4.3, C52G5.2, C26B9.3, blmp-1, col-111,
F57F5.3, B0403.5, F59F5.7, bed-3, mlt-8, abch-1, lips-3, qua-1, T19A5.3, W06A11.1, Y32G9B.1, F33A8.7, mam-5, atf-8, noah-2, C18D11.1, T17H7.7, lpr-5, cuti-1, M03F4.6, lon-8, bus-24, dyf-4, dbd-15, mab-7,
lgc-27, W09G12.10, lgc-21

Genes expressed here: enriched, WBPaper00065841 (120):
- T13C2.2 (uncharacterized protein)
- ptr-16 (SSD domain-containing protein)
- C11H1.5 (thrombospondin type-1 domain-containing protein)
- cutl-21 (ZP domain-containing protein)
- C35A11.2 (uncharacterized protein)
- pqn-35 (Prion-like-(Q/N-rich) domain-bearing protein 25)
- cutl-29 (ZP domain-containing protein)
- sqt-3 (Collagen triple helix repeat protein;Cuticle collagen 1)
- M03E7.2 (uncharacterized protein)
- aagr-4 (Glycoside hydrolase family 31 N-terminal domain-containing protein)
- cpg-23 (BPTI/Kunitz inhibitor domain-containing protein)
- C30G12.4 (uncharacterized protein)
- grd-16 (Ground-like domain-containing protein)
- F46G11.2 (uncharacterized protein)
- col-69 (Nematode cuticle collagen N-terminal domain-containing protein)
- rig-4 (Protein sidekick homolog)
- F33D4.6 (DUF4794 domain-containing protein;aECM cysteine-cradle domain-containing protein)
- lin-42 (PAS domain-containing protein;Period protein homolog lin-42)
- C06G1.1 (Lipid-binding serum glycoprotein C-terminal domain-containing protein)
- lpr-3 (Lipocalin domain-containing protein)
- ram-5 (ZP domain-containing protein)
- R03H10.2 (uncharacterized protein)
- Y54F10AM.6 (uncharacterized protein)
- R102.11 (uncharacterized protein)
- nas-7 (Zinc metalloproteinase nas-7)
- ptr-1 (SSD domain-containing protein)
- grd-12 (Ground-like domain-containing protein)
- ceh-30 (Homeobox protein ceh-30)
- cutl-4 (ZP domain-containing protein)
- T19B10.2 (DUF19 domain-containing protein)
- mam-8 (MAM domain-containing protein)
- dex-1 (Dendrite extension defective protein 1)
- cpg-22 (DOMON domain-containing protein)
- W02F12.8 (Metallothionein)
- C15F1.2 (uncharacterized protein)
- col-174 (Nematode cuticle collagen N-terminal domain-containing protein)
- dhs-16 (3beta-hydroxysteroid dehydrogenase dhs-16)
- C08G9.2 (uncharacterized protein)
- igcm-1 (B-cell receptor CD22-like)
- acn-1 (Inactive angiotensin-converting enzyme-related protein)
- ltd-1 (Lim and transglutaminase domain protein ltd-1)
- sem-2 (Transcription factor sem-2)
- lpr-6 (LiPocalin-Related protein)
- C05D9.4 (uncharacterized protein)
- col-186 (Nematode cuticle collagen N-terminal domain-containing protein)
- lipl-6 (Partial AB-hydrolase lipase domain-containing protein)
- R08A2.5 (START domain-containing protein)
- fshr-1 (G-protein coupled receptors family 1 profile domain-containing protein)
- R05G9R.1 (uncharacterized protein)
- ceh-43 (Homeobox domain-containing protein;Homeobox protein ceh-43)
- cutl-17 (PAN domain protein)
- col-33 (Nematode cuticle collagen N-terminal domain-containing protein)
- Y45F10D.14 (uncharacterized protein)
- bus-10 (uncharacterized protein)
- grl-12 (Ground-like domain-containing protein)
- mua-3 (Transmembrane cell adhesion receptor mua-3)
- ptr-4 (SSD domain-containing protein)
- col-154 (Nematode cuticle collagen N-terminal domain-containing protein)
- atf-2 (Transcription factor atf-2)
- col-113 (Nematode cuticle collagen N-terminal domain-containing protein)
- abu-12 (Activated in Blocked Unfolded protein response)
- col-68 (Nematode cuticle collagen N-terminal domain-containing protein)
- ptr-15 (SSD domain-containing protein)
- F10D11.6 (BPI1 domain-containing protein;Lipid-binding serum glycoprotein C-terminal domain-containing protein)
- ZK154.1 (Apple domain-containing protein)
- ptr-18 (Patched-related protein 18)
- mltn-13 (MLt-TeN (mlt-10) related)
- dbd-9 (DB domain-containing protein;uncharacterized protein)
- col-173 (Nematode cuticle collagen N-terminal domain-containing protein)
- H03E18.1 (Apple domain-containing protein)
- suro-1 (Putative carboxypeptidase suro-1)
- dhs-5 (putative oxidoreductase dhs-5)
- cutl-8 (ZP domain-containing protein)
- ptr-17 (SSD domain-containing protein)
- col-105 (Nematode cuticle collagen N-terminal domain-containing protein)
- K02G10.15 (Neuropeptide-Like Protein)
- F58E6.13 (DDE_Tnp_Tn3 domain-containing protein;EGF-like domain-containing protein;uncharacterized protein)
- dpy-13 (Cuticle collagen dpy-13)
- C01B10.11 (DUF7596 domain-containing protein)
- let-653 (Protein let-653)
- grh-1 (GRHL1/CP2 C-terminal domain-containing protein;Grainyhead-like protein 1 homolog;Grh/CP2 DB domain-containing protein)
- col-109 (Nematode cuticle collagen N-terminal domain-containing protein)
- wrt-6 (Warthog protein 6 N-product)
- ptr-2 (SSD domain-containing protein)
- cpn-2 (Calponin-homology (CH) domain-containing protein;Transgelin)
- C16B8.2 (uncharacterized protein)
- col-97 (Nematode cuticle collagen N-terminal domain-containing protein)
- Y46G5A.29 (uncharacterized protein)
- Y48G8AL.16 (FIP (Fungus-Induced Protein) Related;Fungus-induced protein 1)
- Y18H1A.9 (Zinc carboxypeptidase A 1)
- hil-7 (Histone H1)
- Y105E8A.13 (CSN8_PSD8_EIF3K domain-containing protein;Terminase small subunit)
- col-14 (Cuticle collagen 14;Nematode cuticle collagen N-terminal domain-containing protein)
- dbd-14 (DB domain-containing protein)
- C36B7.5 (Apple domain-containing protein)
- F36H1.11 (uncharacterized protein)
- phlp-2 (Protein phosphatase PHLPP-like protein)
- K12G11.6 (BPTI/Kunitz inhibitor domain-containing protein)
- T06D8.10 (Peroxidase)
- sru-27 (Serpentine Receptor, class U)
- B0393.5 (Nidogen)
- C11H1.9 (CRAL-TRIO domain-containing protein)
- F57G12.2 (C2H2-type domain-containing protein;Spt4 domain-containing protein)
- col-48 (Nematode cuticle collagen N-terminal domain-containing protein)
- ZK84.1 (Flocculation protein FLO11)
- cutl-24 (ZP domain-containing protein)
- F39D8.3 (Spaetzle domain-containing protein)
- pugs-4 (C6 domain-containing protein)
- Y48G8AL.12 (uncharacterized protein)
- lips-9 (LIPaSe related)
- dpy-31 (Zinc metalloproteinase dpy-31)
- F01D5.6 (TPM domain-containing protein)
- col-61 (Nematode cuticle collagen N-terminal domain-containing protein)
- Y38H6A.5 (Activin_recp domain-containing protein;UPAR/Ly6 domain-containing protein)
- jud-4 (uncharacterized protein)
- dbd-5 (uncharacterized protein)
- eat-20 (Abnormal pharyngeal pumping eat-20)
- cutl-20 (ZP domain-containing protein)
- grl-18 (Ground-like domain-containing protein)
- F56B3.2 (EB domain-containing protein)

Identifier: WBbt:0004497
Parent terms: is a rectal epithelial cell; part of rectal epithelium
